Organism: Drosophila melanogaster
Source: Gene Ontology annotations
Aspect: biological process
Evidence codes: IMP mutant phenotype; ISS sequence or structural similarity

Genes annotated directly (3):
- Mtch (Mitochondrial carrier homolog 1): involved in, IMP PMID:41576035
- Tom70 (Translocase of outer membrane 70): involved in, ISS
- CG10920 (uncharacterized protein): involved in, ISS

GO term: alpha helical protein insertion into mitochondrial outer membrane
The import of alpha helical and tail-anchored proteins from the cytosol and their insertion into the mitochondrial outer membrane.
Identifier: GO:7770059
Parent terms: is a intracellular protein transport; is a protein insertion into mitochondrial outer membrane; is a protein localization to mitochondrion; is a protein localization to membrane; is a mitochondrial protein import pathway
